Cell type: multipotent progenitor cell (MPP), bonemarrow pelvis
Species: Homo sapiens
Database: Human Reference Atlas ASCT+B tables
Located in: Bone marrow
Organ: bonemarrow pelvis

Gene markers (3):
- CD34 (CD34 molecule)
- FLT3 (fms related receptor tyrosine kinase 3)
- SPINK2 (serine peptidase inhibitor Kazal type 2)

Protein markers (11):
- CD14-
- CD16-
- CD19-
- CD2-
- CD3-
- CD34hi
- CD38-
- CD45RA-
- CD56-
- CD90-
- GYPA (glycophorin A (MNS blood group))
